Organism: Homo sapiens
Source: CellMarker 2.0
Tissue: Ovary
Condition: normal

Marker genes (23):
- ANGPT2 (angiopoietin 2): experiment (PMID 31320652)
- CCL14 (C-C motif chemokine ligand 14): experiment (PMID 31320652)
- CCL21 (C-C motif chemokine ligand 21): experiment (PMID 31320652)
- CCN2 (cellular communication network factor 2): reported as CTGF; experiment (PMID 31320652)
- CD24 (CD24 molecule): experiment (PMID 28111004)
- CD34 (CD34 molecule): experiment (PMID 31320652)
- CDH1 (cadherin 1): experiment (PMID 28111004)
- CLDN4 (claudin 4): experiment (PMID 28111004)
- CLDN5 (claudin 5): experiment (PMID 31320652, 34238352)
- DSP (desmoplakin): experiment (PMID 28111004)
- EGFL7 (EGF like domain multiple 7): experiment (PMID 31320652)
- EPCAM (epithelial cell adhesion molecule): experiment (PMID 28111004)
- KRT18 (keratin 18): experiment (PMID 28111004)
- KRT19 (keratin 19): experiment (PMID 28111004)
- NNMT (nicotinamide N-methyltransferase): experiment (PMID 31320652)
- OCLN (occludin): experiment (PMID 28111004)
- PECAM1 (platelet and endothelial cell adhesion molecule 1): reported as CD31; experiment (PMID 21393340, 31320652, 34238352)
- RGS5 (regulator of G protein signaling 5): experiment (PMID 31320652)
- SOCS3 (suppressor of cytokine signaling 3): experiment (PMID 31320652)
- TFF3 (trefoil factor 3): experiment (PMID 31320652)
- TM4SF1 (transmembrane 4 L six family member 1): experiment (PMID 31320652)
- TXNIP (thioredoxin interacting protein): experiment (PMID 31320652)
- VWF (von Willebrand factor): experiment (PMID 34238352)

Cell type: Endothelial cell, Ovary
Cell Ontology: CL:0000115
Papers: Conditional ablation of macrophages disrupts ovarian vasculature. Reproduction (Cambridge, England) 2011 (PMID 21393340) | Single cell sequencing reveals heterogeneity within ovarian cancer epithelium and cancer associated stromal cells. Gynecologic oncology 2017 (PMID 28111004) | Single-cell reconstruction of follicular remodeling in the human adult ovary. Nature communications 2019 (PMID 31320652) | High-grade serous tubo-ovarian cancer refined with single-cell RNA sequencing: specific cell subtypes influence survival and determine molecular subtype classification. Genome medicine 2021 (PMID 34238352)
